# pyrimidine ribonucleotide salvage

Organism: Sus scrofa
Source: Gene Ontology annotations
Aspect: biological process
Evidence codes: IEA electronic annotation

The pathway by which pyrimidine bases or pyrimidine ribonucleosides from pyrimidine nucleotide breakdown are converted back to pyrimidine ribonucleotides. The salvage pathway is important where there is no de novo pyrimidine nucleotide biosynthesis.

Genes annotated directly (1):
- NME6 (NME/NM23 nucleoside diphosphate kinase 6): involved in, IEA

Further genes annotated to more specific terms (6):
CDA, UCK1, UCK2, UCKL1, UPP1, UPP2

Identifier: GO:0010138
Parent terms: is a pyrimidine ribonucleotide biosynthetic process; is a pyrimidine nucleotide salvage
Child terms with annotated genes: UMP salvage (6); CTP salvage (3)
